Organism: Canis lupus familiaris
Source: Gene Ontology annotations
Aspect: molecular function
Evidence codes: IEA electronic annotation

Genes annotated directly (1):
- MUS81: enables, IEA

GO term: 3'-flap endonuclease activity
Catalysis of the cleavage of a 3' flap structure in DNA, but not other DNA structures; processes the 3' ends of Okazaki fragments in lagging strand DNA synthesis.
Identifier: GO:0048257
Synonyms: 3' flap endonuclease activity
Parent terms: is a DNA endonuclease activity, producing 3'-phosphomonoesters; is a flap endonuclease activity
